# alkaptonuria

Organism: Mus musculus
Source: Alliance of Genome Resources disease annotations
Evidence codes: IEA electronic annotation; TAS traceable author statement

An amino acid metabolic disorder that involves phenylalanine and tyrosine metabolism with the accumulation of homogentisic acid, a toxic tyrosine byproduct.

Associated genes (1):
- Hgd (homogentisate 1, 2-dioxygenase): implicated, TAS (Hgd<aku>) PMID:8188247; TAS (Hgd<tm1a(KOMP)Wtsi>) PMID:31600782 | implicated via orthology, IEA based on HGD (Hsa), Hgd (Dme)

Identifier: DOID:9270
Synonyms: AKU; Alcaptonuria; Alcaptonurias; HGD-RELATED CONDITION; homogentisate 1,2-dioxygenase deficiency; Homogentisic Acid Oxidase Deficiency
Parent terms: is a amino acid metabolic disorder
